Spermophilus citellus: curated Gene Ontology annotations
Source: UniProt-GOA
Evidence codes: ISS sequence or structural similarity

GAIT complex (cellular component, GO:0097452)
- GAPDH (Glyceraldehyde-3-phosphate dehydrogenase): part of, ISS

actin cytoskeleton (cellular component, GO:0015629)
- ACTB (Actin, cytoplasmic 1): located in, ISS

cytoplasm (cellular component, GO:0005737)
- GSK3B (Glycogen synthase kinase-3 beta): located in, ISS
- GAPDH: located in, ISS
- MAPT (Microtubule-associated protein tau): located in, ISS

cytoskeleton (cellular component, GO:0005856)
- ACTB: located in, ISS

cytosol (cellular component, GO:0005829)
- GAPDH: located in, ISS

dendrite (cellular component, GO:0030425)
- MAPT: located in, ISS

dense body (cellular component, GO:0097433)
- ACTB: located in, ISS

extracellular region (cellular component, GO:0005576)
- BDNF (Neurotrophic factor BDNF precursor form): located in, ISS

focal adhesion (cellular component, GO:0005925)
- ACTB: located in, ISS

membrane (cellular component, GO:0016020)
- GSK3B: located in, ISS

microtubule cytoskeleton (cellular component, GO:0015630)
- GAPDH: located in, ISS

mitochondrial inner membrane (cellular component, GO:0005743)
- MT-CYB (Cytochrome b): located in, ISS

neuron projection (cellular component, GO:0043005)
- SYP (Synaptophysin): located in, ISS

nuclear origin of replication recognition complex (cellular component, GO:0005664)
- ORC3 (Origin recognition complex subunit 3): part of, ISS

nucleus (cellular component, GO:0005634)
- ACTB: located in, ISS
- GSK3B: located in, ISS
- GAPDH: located in, ISS
- CDK5R1 (Cyclin-dependent kinase 5 activator 1): located in, ISS

perikaryon (cellular component, GO:0043204)
- CDK5R1: located in, ISS

plasma membrane (cellular component, GO:0005886)
- ACTB: located in, ISS
- GSK3B: located in, ISS
- MAPT: located in, ISS
- CDK5R1: located in, ISS

postsynaptic density (cellular component, GO:0014069)
- CDK5R1: located in, ISS

protein-containing complex (cellular component, GO:0032991)
- ACTB: part of, ISS

cellular response to interleukin-3 (biological process, GO:0036016)
- GSK3B: involved in, ISS

circadian rhythm (biological process, GO:0007623)
- GSK3B: involved in, ISS

ephrin receptor signaling pathway (biological process, GO:0048013)
- CDK5R1: involved in, ISS

epithelial to mesenchymal transition (biological process, GO:0001837)
- GSK3B: involved in, ISS

extrinsic apoptotic signaling pathway in absence of ligand (biological process, GO:0097192)
- GSK3B: involved in, ISS

microtubule cytoskeleton organization (biological process, GO:0000226)
- GAPDH: involved in, ISS

negative regulation of TORC2 signaling (biological process, GO:1903940)
- GSK3B: involved in, ISS

negative regulation of calcineurin-NFAT signaling cascade (biological process, GO:0070885)
- GSK3B: involved in, ISS

negative regulation of epithelial to mesenchymal transition (biological process, GO:0010719)
- GSK3B: involved in, ISS

negative regulation of extrinsic apoptotic signaling pathway via death domain receptors (biological process, GO:1902042)
- GSK3B: involved in, ISS

neuron apoptotic process (biological process, GO:0051402)
- GAPDH: involved in, ISS

peptidyl-cysteine S-trans-nitrosylation (biological process, GO:0035606)
- GAPDH: involved in, ISS

peptidyl-serine phosphorylation (biological process, GO:0018105)
- GSK3B: involved in, ISS

positive regulation of autophagy (biological process, GO:0010508)
- GSK3B: involved in, ISS

positive regulation of canonical NF-kappaB signal transduction (biological process, GO:0043123)
- GAPDH: involved in, ISS

positive regulation of cilium assembly (biological process, GO:0045724)
- GSK3B: involved in, ISS

positive regulation of mitochondrial outer membrane permeabilization involved in apoptotic signaling pathway (biological process, GO:1901030)
- GSK3B: involved in, ISS

positive regulation of protein binding (biological process, GO:0032092)
- GSK3B: involved in, ISS

positive regulation of protein localization to cilium (biological process, GO:1903566)
- GSK3B: involved in, ISS

positive regulation of type I interferon production (biological process, GO:0032481)
- GSK3B: involved in, ISS
- GAPDH: involved in, ISS

protein phosphorylation (biological process, GO:0006468)
- GSK3B: involved in, ISS

protein stabilization (biological process, GO:0050821)
- GAPDH: involved in, ISS

regulation of dendritic spine morphogenesis (biological process, GO:0061001)
- CDK5R1: involved in, ISS

regulation of microtubule-based process (biological process, GO:0032886)
- GSK3B: involved in, ISS

ATP hydrolysis activity (molecular function, GO:0016887)
- ACTB: enables, ISS

glyceraldehyde-3-phosphate dehydrogenase (NAD+) (phosphorylating) activity (molecular function, GO:0004365)
- GAPDH: enables, ISS

kinase activity (molecular function, GO:0016301)
- GSK3B: enables, ISS

microtubule binding (molecular function, GO:0008017)
- GAPDH: enables, ISS

peptidyl-cysteine S-nitrosylase activity (molecular function, GO:0035605)
- GAPDH: enables, ISS

protein kinase activity (molecular function, GO:0004672)
- GSK3B: enables, ISS

protein serine kinase activity (molecular function, GO:0106310)
- GSK3B: enables, ISS

protein serine/threonine kinase activity (molecular function, GO:0004674)
- GSK3B: enables, ISS

tau-protein kinase activity (molecular function, GO:0050321)
- GSK3B: enables, ISS
